# atxn1

Organism: Homo sapiens
Source: Harmonizome dataset GeneRIF Biological Term Annotations
Set type: biological term
Association: gene-biological term associations from literature-supported statements describing functions of genes
Measurement: association by literature curation

ataxin 1. The autosomal dominant cerebellar ataxias (ADCA) are a heterogeneous group of neurodegenerative disorders characterized by progressive degeneration of the cerebellum, brain stem and spinal cord. Clinically, ADCA has been divided into three groups: ADCA types I-III. ADCAI is genetically heterogeneous, with five genetic loci, designated spinocerebellar ataxia (SCA) 1, 2, 3, 4 and 6, being assigned to five different chromosomes. ADCAII, which always presents with retinal degeneration (SCA7), and ADCAIII often referred to as the `pure' cerebellar syndrome (SCA5), are most likely homogeneous disorders. Several SCA genes have been cloned and shown to contain CAG repeats in their coding regions. ADCA is caused by the expansion of the CAG repeats, producing an elongated polyglutamine tract in the corresponding protein. The expanded repeats are variable in size and unstable, usually increasing in size when transmitted to successive generations. The function of the ataxins is not known. This locus has been mapped to chromosome 6, and it has been determined that the diseased allele contains 41-81 CAG repeats, compared to 6-39 in the normal allele, and is associated with spinocerebellar ataxia type 1 (SCA1). At least two transcript variants encoding the same protein have been found for this gene. [provided by RefSeq, Jan 2010] (NCBI Entrez Gene Database, 6310)

Genes (8):
APP, ATXN1, ATXN1L, ATXN2, JARID2, PPP2CA, RBM17, U2AF2
